GO Biological Process GeneRIF
Organism: Danio rerio
Source: FishEnrichr
Each entry lists genes linked to the term through PubMed papers that mention both.

regulation of smooth muscle cell differentiation (GO:0051150): mir145, srfa, wif1, gata5, smarcd3b
regulation of smooth muscle tissue development (GO:1905899): phactr1, mir145, p2rx4a, wif1, ren, dcbld2
regulation of smoothened signaling pathway (GO:0008589): shha, ip6k2a, olig2, prrc1, prkar1aa, smo
regulation of sprouting angiogenesis (GO:1903670): ptger3, mt2, enpp2, notch1a, vegfc, egfl6, apoba
regulation of synaptic plasticity (GO:0048167): mmp25b, panx1a, entpd1, ctbp2l, nptx2a, ctbp1, zdhhc15b, clstn1
regulation of synaptic vesicle exocytosis (GO:2000300): 192346, nsfa, ndrg4, snap25a
regulation of the force of heart contraction (GO:0002026): adrb2b, cxcr4a, ilk, lrrc39, adrb1, adrb2a, tnnt2a
regulation of transcription by RNA polymerase II (GO:0006357): her1, ctcf, slc7a6os, aggf1, runx1, her7, ca15b
regulation of transcription by glucose (GO:0046015): neurod1, akt2, nr3c1, slc2a10, gcgra, gcgrb
regulation of translation (GO:0006417): wnt4, sox3, foxi1, sox2, ddx27
regulation of vasculature development (GO:1901342): ptger3, vegfaa, gspt1l, tmem88a, prdx1
renal absorption (GO:0070293): onecut1, vps33b, slc12a10.2, slc4a4a, slc34a2a
reproductive structure development (GO:0048608): qkia, tpm3, macf1a, wwtr1, foxl2a
response to cAMP (GO:0051591): crebbp, mapk1, mapk3, nr4a2b, nr4a3, igf3, camk1db
response to calcium ion (GO:0051592): klf2a, trpv4, trpv1, cacna1aa, duox, pkd2
response to glucocorticoid (GO:0051384): opn4.1, per1b, nr3c1, cry1b, opn4a
response to heat (GO:0009408): casp3a, gbx2, smyd1a, crhb, prdx1, hsp90aa1.2, hdac6
response to insulin (GO:0032868): lepa, amh, igf3, lepb, lepr
response to leptin (GO:0044321): vegfaa, il1b, ifng1, ifng1r, lepb, lepr, lepa
response to light stimulus (GO:0009416): kiss1, vegfaa, il1b, nptx2a, gcgra, gcgrb
response to peptide hormone (GO:0043434): lepa, casp3a, cyp19a1a, vegfaa, gdf9, igf3, crhb, amh
response to prostaglandin (GO:0034694): 192346, nr4a2b, amh, nr4a3, igf3
response to starvation (GO:0042594): nupr1a, nme2b.2, myog, gapdh, gphna, mstnb
response to steroid hormone (GO:0048545): opn4.1, per1b, nr3c1, cry1b, opn4a
response to wounding (GO:0009611): mst1ra, pax7a, gnb1a, mpeg1.1, lyn, pax7b, mapk8b, mapk14a
retinal metabolic process (GO:0042574): fbl, noctb, cc2d2a, rab8a, nocta, egfl7
retinal pigment epithelium development (GO:0003406): npas4l, ehd1b, yap1, ehd3, wwtr1, lama1
retinal rod cell development (GO:0046548): rho, six7, rbp3, kif3a
retinol transport (GO:0034633): nmnat1-rbp7a, rbp7a, crabp2a, rbp4, crabp2b, stra6
retrograde axonal transport (GO:0008090): mapk8ip3, dync1h1, ntf3, actr10, spast, kif5aa, mapk8b
rhodopsin mediated signaling pathway (GO:0016056): s1pr2, rho, dzank1, ninl, grk3
ribonucleotide metabolic process (GO:0009259): mapk1, mapk3, cftr, tpcn2, zdhhc15b, dhfr
ribosomal small subunit biogenesis (GO:0042274): pwp2h, tp53, mtor, kri1, utp4
ribosome assembly (GO:0042255): naca, pes1, rpl3, sbds, rpl36, utp4, nom1
ribosome biogenesis (GO:0042254): rpl5a, ddx27, polr1c, fbl, polr1d, rpl22, urb2, rpl22l1
roof plate formation (GO:0021509): zic1, wnt1, tbx16, foxg1a, tbxta, mycbp2, zic4, foxj1a
selenocysteine biosynthetic process (GO:0016260): selenoe, tp53, selenoh, gpx4b, dio2
selenocysteine incorporation (GO:0001514): selenoe, tp53, selenoh, gpx4b, dio2
sensory perception of pain (GO:0019233): asic4b, asic4a, asic2, asic1c, asic1b, asic1a
sex determination (GO:0007530): ar, bmp15, dmrt1, gsdf, foxl2a
